dicarboxylic acid metabolic process (GO:0043648)
Danio rerio, FishEnrichr library GO Biological Process 2018

Set type: genes annotated to a Gene Ontology biological process

Genes (19):
dhfr fh gclc gpt haao kgd4 LOC100535417 LOC101882012 mdh1aa mdh1b me1 me2 me3 nit2 ovca2 sdha sdhaf3 suclg1 zgc:153031
